Disease: congenital disorder of glycosylation type IIbb
Species: Saccharomyces cerevisiae S288C
Database: Alliance of Genome Resources disease annotations
Description: A congenital disorder of glycosylation type II that is characterized by global developmental delay, severely impaired intellectual development, microcephaly, epilepsy, facial dysmorphism, and variable neurologic findings and that has material basis in homozygous mutation in the COG3 gene on chromosome 13q14.
Identifier: DOID:0051047
Synonyms: CDG2BB; CDG IIbb; CDGIIBB
Parent terms: is a congenital disorder of glycosylation type II; is a autosomal recessive disease
Evidence codes: IEA electronic annotation

Associated genes (1):
- COG3 (Golgi transport complex subunit COG3): implicated via orthology, IEA based on COG3 (Hsa)
